# ATF3 (activating transcription factor 3) (part 2 of 6)

Organism: Homo sapiens
Source: UniBind robust binding sites
Method: ChIP-seq peaks with a well-placed motif match, within 1000 bases of a transcription start site; from most of the collection's experiments

Genes with a site, most supported first, continued:
TLN1, MIR6853, CCIN, SLC25A51, CDK20, PTPDC1, PTCH1, KLF4, FBXW2, B3GALT9, PSMD5, PHF19, TTC16, PTRH1, PTPA, AL161785.2, AL391056.2, AK8, SPACA9, MRPS2, PIERCE1, QSOX2, SSNA1, ANAPC2, TMEM203,
NDOR1, GTPBP6, PPP2R3B, AL732314.6, SLC25A6, ASB9, AL592164.2, CLCN5, CCNB3, KDM5C, RRAGB, PBDC1, LOC124905237, RPL10, AC245140.2, SCNN1D, CDK11B, FO704657.1, ENSG00000233542, PEX10, ARHGEF16, PARK7, ENSG00000238290, FHAD1, ENSG00000235084,
ENSG00000237301, EPHA2, ENSG00000227959, KLHDC7A, ALDH4A1, ENSG00000284710, LINC02596, RAP1GAP, LYPLA2, SRRM1, RPS6KA1, WASF2, SMPDL3B, PHACTR4, TAF12, MTMR9LP, ZNF362, PHC2, ZMYM6, ENSG00000271741, SNIP1, UTP11, LINC02811, RIMKLA, SLC6A9,
UROD, HECTD3, LINC01144, MMACHC, CCDC163, AKR1A1, FAF1, OSBPL9, ZFYVE9, ORC1, PRPF38A, ENSG00000233203, AC093424.1, LOC101926964, TM2D1, LINC01359, ARL5AP3, ANKRD13C, ANKRD13C-DT, DNAI3, MIR760, PALMD, AL445928.2, GPSM2, ENSG00000273373,
RSBN1, AL137856.1, CSDE1, LOC124904669, AL592494.1, ENSG00000290121, PDZK1, RNVU1-22, RNVU1-21, MIR5087, ADAMTSL4, MIR4257, ARNT, RPS27AP6, S100A10, S100A3, S100A4, S100A16, ILF2, SLC39A1, RAB13, ENSG00000285641, TPM3, PMVK, AL451085.1,
SLC50A1, TRIM46, KRTCAP2, GBA1LP, LOC124904686, ARHGEF2, ARHGEF2-AS1, GLMP, IQGAP3, BCAN-AS2, AIM2, PFDN2, NIT1, AL592295.5, RNU6-481P, DDR2, TADA1, ATP1B1, SCYL3, KIFAP3, RC3H1, RC3H1-DT, RNU6-307P, ENSG00000289099, IVNS1ABP,
KCNT2, ENSG00000290125, ENSG00000234678, ENSG00000232296, PPP1R12B, TMCC2, RAB29, AC119673.1, ENSG00000271680, ENSG00000237074, RAB3GAP2, ENSG00000231529, SEPTIN7P13, ENSG00000291068, AL160408.4, LNCATV, LGALS8, LGALS8-AS1, HEATR1, AL359259.1, AKT3, AL590483.1, ENSG00000289994, AL513303.1, LOC107984195,
AKR1C3, FAM107B, AL590068.1, ZEB1, ZEB1-AS1, EPC1-AS1, ENSG00000233825, MIR3611, AL392046.1, ZNF25, ZNF25-DT, WASHC2C, ENSG00000290460, WASHC2A, WASHC2EP, SGMS1, ENSG00000226200, LOC105378305, FAM13C, PALD1, ECD, FAM149B1, AC073389.1, POFUT4, ENSG00000279689,
SFTPA2, ENSG00000271880, ENSG00000272734, AL136982.7, ANKRD1, FGFBP3-AS1, RNU6-1274P, FRAT1, MMS19, UBTD1, AVPI1, HPS1, HPS1-AS1, ENSG00000289758, NANOGP6, DNMBP, POLL, DPCD, CALHM3, MXI1, SEC23IP, ATE1, ENSG00000289039, ENSG00000289633, IFITM3,
AC136475.5, PKP3, GATD1, GATD1-DT, KCNQ1-AS1, PHLDA2, AC113331.1, AC107884.2, DENND2B, RN7SKP50, MICAL2, PSMA1, ENSG00000256206, SOX6, RPS13, PIK3C2A, SERGEF, EHF, HSD17B12, AC044839.2, SLC43A1, YPEL4, AP001363.2, TAF6L, AP001160.2,
AP001160.3, LGALS12, PRDX5, CFL1, FOSL1, RIN1, KDM2A, TMEM134, DHCR7-DT, P2RY6, RAB6A, AP002770.1, PGM2L1, AP001372.1, AP001085.1, MIR548AL, KCNE3, SPCS2, XRRA1, INTS4, NARS2, TMEM126B, ALKBH8, ZW10, USP28,
NNMT, RBM7, C11orf71, ENSG00000255663, REXO2, FXYD2, AP001267.4, PHLDB1, CENATAC, VPS11, LOC124902769, DPAGT1, HINFP, TRIM29, MIR100HG, ENSG00000254607, LINC02098, AC005293.1, ENSG00000255966, GAPDH, COPS7A, ENSG00000288814, CLSTN3, AC018653.3, C3AR1,
RPL37AP9, ATF7IP, IAPP, TM7SF3, CNTN1, PPHLN1, TWF1, SCAF11, ENSG00000289046, AC121338.1, RHEBL1, RACGAP1, KRT5, EIF4B, PRR13, ENSG00000257379, TARBP2, AC023509.3, ATP5MC2, HOXC13, HOXC13-AS, RDH5, RPL41, PAN2, PIP4K2C,
SLC16A7, RASSF3-AS1, CPSF6, CNOT2, PRANCR, AC011601.1, GLIPR1L2, LOC105369908, LINC02410, AMDHD1, CCDC38, LTA4H, SLC25A3, UTP20, PMCH, ENSG00000281344, IGF1, TDG, ENSG00000288744, AC089983.2, WASHC4, CRY1, AC078929.1, ALKBH2, IFT81,
MED13L, TRIAP1, GATC, ORAI1, MLXIP, DENR, SBNO1, SBNO1-AS1, MIR8072, LOC105370047, ENSG00000256128, AC079949.1, AC079949.2, AC079949.5, PUS1, ENSG00000255992, ZNF84, ZNF84-DT, IFT88, LOC105370103, MIPEP, PCOTH, AL627232.1, RFXAP, ALG5,
EXOSC8, AKAP11, ENSG00000230731, AL157369.1, MED4, RCBTB1, AL137060.3, INTS6, INTS6-AS1, GGACT, ENSG00000289594, CUL4A, SUPT16H, LOC107984643, DTD2, ENSG00000203546, PRORP, ENSG00000258790, RALGAPA1, ENSG00000257720, MIA2, MIA2-AS1, AL365295.2, CCDC198, L3HYPDH,
MAX, ATP6V1D, ACTN1, AC004817.3, RBM25, LINC02274, AC013451.2, LINC02288, CIPC, ENSG00000259164, SPATA7, BDKRB2, ENSG00000258691, YY1, SNORD114-28, TRMT61A, ENSG00000260285, SIVA1, NSMCE3, ENSG00000137843, VPS18, LOC105370791, SERF2, SPG11, TRIM69,
EID1, AHCYP7, SPPL2A, RPL32P30, ENSG00000273674, ATOSA, ENSG00000287500, TEX9, POLR2M, ALDH1A2, LIPC, AC018904.2, ADAM10, ENSG00000286897, ICE2, RORA-AS1, AC103740.2, SNX1, CIAO2A, RNU5B-1, SMAD6, KIF23, ENSG00000245750, LINC02205, PARP6,
NPTN, ARID3B, ENSG00000275527, COX5A, ZFAND6, ENSG00000259315, ENSG00000279758, AC115102.1, FURIN, RCCD1, ENSG00000258384, ARRDC4, AL023881.1, SSTR5, SSTR5-AS1, ENSG00000260702, HAGH, FAHD1, E4F1, ABCA17P, KCTD5, ENSG00000279901, IL32, ZNF263, NAA60,
CORO7-PAM16, CORO7, DNAJA3, AC087190.2, AC010333.3, UQCRC2, AC092119.2, GGA2, UBFD1, EARS2, ENSG00000261045, CDIPT, CDIPTOSP, AC120114.2, HIRIP3, INO80E, MAPK3, ZNF764, KAT8, CHD9NB, AC007491.1, PSME3IP1, B3GNT9, CENPT, PSKH1,
ENSG00000260537, PMFBP1, LINC01572, WDR59, ATMIN, ENSG00000260213, GAN, ENSG00000289067, CMIP, AC099524.1, HSDL1, DNAAF1, ZDHHC7, KIAA0513, GSE1, ANKRD11-AS2, VPS53, TIMM22, CRK, RILP, CTNS, SHPK, ENSG00000262304, MINK1, PFN1,
SPAG7, ASGR1, DLG4, ACADVL, EIF4A1, ENSG00000264772, CD68, SNORD118, CDRT8, PMP22, RNU6-862P, FLCN, ENSG00000264187, ENSG00000280198, ATPAF2, SHMT1, NATD1, POLDIP2, VMA12, ENSG00000258924, SPAG5, ENSG00000227543, RAB34, LOC101927018, AC011840.3,
ENSG00000279431, AC127024.2, AC127024.3, ATAD5, RPS17P3, COPRS, RAD51D, DUSP14, RPL19, ENSG00000287644, KRT15, KRT17, ATP6V0A1, VAT1, ENSG00000279602, ETV4, DUSP3, G6PC3, PLCD3, ACBD4, ENSG00000267278, PLEKHM1, EFCAB13, ENSG00000263798, DLX4,
PDK2, NME2, UTP18, CUEDC1, MTMR4, ENSG00000289147, USP32, APPBP2, ENSG00000259349, BCAS3, MED13, ENSG00000289293, MRC2, LOC107985020, LRRC37A3, KCNJ2, MYO15B, H3-3B, ACOX1, TEN1, TEN1-CDK3, ENSG00000267518, PRCD, ENSG00000267737, AC100791.1,
AC116025.2, NPLOC4, HGS, ARL16, ASPSCR1, AC132872.1, LINC01970, NARF, NARF-AS2, USP14, RAB31, VAPA, TUBB6, ESCO1, RPL23AP77, TTC39C, TAF4B, RNF138, ENSG00000265008, ENSG00000289867, MOCOS, EPG5, DYM, CXXC1, POLI,
ENSG00000277324, AC027097.2, SEC11C, PMAIP1, AC064801.1, LINC01910, AC015819.2, ZNF516-AS1, FSTL3, MIDN, CIRBP-AS1, NDUFS7, APC2, AC005256.1, ATP8B3, KLF16, GADD45B, RNU6-993P, ZNF77, AC011498.1, FEM1A, AC005523.1, DUS3L, TRIP10, PEX11G,
ELAVL1, ENSG00000289255, AC022146.2, HNRNPM, ENSG00000279827, ZNF561, ZNF561-AS1, ENSG00000267082, MIR7974, ZNF433-AS1, ENSG00000286098, DHPS, ENSG00000285589, TNPO2, BRD4, BABAM1, ENSG00000269307, COLGALT1, GDF15, LPAR2, UQCRFS1, UQCRFS1-DT, ZNF507, ZNF181, AC020910.5,
USF2, ENSG00000289845, FFAR3, U2AF1L4, ENSG00000188223, PSENEN, ENSG00000267120, CAPNS1, ZNF566, ZNF566-AS1, HNRNPL, PLEKHG2, RPS16, EXOSC5, BCKDHA, AC243960.3, ENSG00000289298, ERF, ENSG00000268643, ZNF575, ZNF235, PPP1R13L, POLR1G, OPA3, RSPH6A,
MIR3190, MIR3191, FGF21, PRMT1, KLK8, ENSG00000269388, LINC01530, AC010327.8, UBE2S, NAT14, SBK3, TRIM28, RN7SL525P, ENSG00000236008, RNA5SP85, LAPTM4A, ENSG00000223734, ENSG00000235497, ASXL2, SLC35F6, KHK, CCDC121, GPN1, BABAM2, RBKS,
AC104695.4, WDR43, CLIP4, LCLAT1, RNU6-951P, SRBD1, SOCS5, ENSG00000222005, LOC105369165, AC092839.2, SPTBN1, LOC107985767, ENSG00000289855, LGALSL, ENSG00000223935, ENSG00000214533, ANTXR1, SNRNP27, ENSG00000235035, TET3, PCGF1, EVA1A-AS, EIF2AK3-DT, TMEM131, ENSG00000289167,
RANBP2, AC011753.2, LINC01191, TMEM185B, LINC01823, ZEB2, ZEB2-AS1, ENSG00000275372, AC096589.1, PSMD14, PSMD14-DT, LNPK, ENSG00000237298, NCKAP1, AC005540.1, NABP1, ENSG00000288900, SLC39A10, HSPE1, HSPD1, HSPE1-MOB4, SATB2, CFLAR, TMEM237, AC007279.2,
CYP20A1, ENSG00000289294, NDUFS1, EEF1B2, ENSG00000237892, KLF7, LINC00607, ENSG00000233143, ABCB6, DNAJB2, AC009955.2, CUL3, MFF, MFF-DT, SP140L, ENSG00000230385, LINC00471, ENSG00000289018, COPS7B, SRXN1, SNPH, CDC25B, ENSG00000274949, TASP1, ESF1,
NDUFAF5, FLRT3, DSTN, AL121772.3, ASXL1, MAPRE1, MAP1LC3A, SPAG4, TTI1, RPRD1B, AL359555.2, DHX35, ENSG00000261431, AL023803.3, TOP1, MYBL2, RNU6ATAC38P, SNX21, NEURL2, PLTP, RNU6-563P, SPATA2, RNF114, RN7SL672P, RIPOR3-AS1,
ADNP, ADNP-AS1, ZNF217, ENSG00000241721, MIR4756, AURKA, CSTF1, RTF2, PPP1R3D, FAM217B, MTG2, ENSG00000289537, YTHDF1, UCKL1, PRPF6, MIR99AHG, AP001442.1, USP16, AF129075.2, AF124730.1, ENSG00000288711, RUNX1-AS1, ENSG00000159216, AP001432.1, AP001437.1,
AP001437.2, ENSG00000289445, HMGN1, AP001053.1, CSTB, LOC101928796, BCL2L13, MAPK1, Z93930.2, LOC105372988, OSM, PES1, TUG1, RNF185, MIR3928, PISD, ENSG00000227813, APOL6, RPL3, SNORD43, ATF4, SULT4A1, AL008718.2, MAPK12, ADM2,
SCO2, LOC124906209, CRELD1, GHRLOS, ENSG00000276678, HRH1, VGLL4, CAPN7, COL6A4P1, TBC1D5, NEK10, LINC01980, STT3B, ENSG00000288926, FBXL2, LOC124909362, PDCD6IP, PDCD6IP-DT, OXSR1, CSRNP1, AC092053.2, EXOSC7, ZDHHC3, LINC02009, CCDC12,
WDR6, GPX1, IP6K1, HYAL3, NAA80, AC096920.1, POC1A, SELENOK, ENSG00000289063, DNASE1L3, SLC25A26, AC114401.1, RNU6-488P, ADGRG7, IFT57, CIP2A, DZIP3, PHLDB2, LRRC58, BTNL12P, POLQ, FBXO40, ENSG00000275348, SLC49A4, RPN1,
ISY1, ISY1-RAB43, ENSG00000288996, EFCAB12, ATP2C1, DNAJC13, ANAPC13, CEP63, PCCB, U2SURP-AS1, GYG1, TM4SF4, EIF2A, MBNL1, LINC00880, MLF1, MLF1-DT, IQCJ-SCHIP1, SCHIP1, KPNA4, KRT8P12, ZBBX, MYNN, PHC3, EIF5A2,
NCEH1, AC108667.2, MCCC1, AP2M1, FAM131A, MIR28, AC069213.1, TNK2, RN7SL738P, NCBP2, NCBP2AS2, DRC9, LMLN, MAEA, NSD2, KIAA0232, LINC00504, ENSG00000261761, PGCKA1, TMEM156, RNU7-11P, N4BP2, ENSG00000205794, SLC30A9, LNX1-AS2,
CRACD, AC009570.1, GRSF1, CXCL8, RCHY1, THAP6, G3BP2, USO1, BMP2K, HNRNPDL, COQ2, AC019131.1, LAMTOR3, ENSG00000246560, LINC02945, ALPK1, JADE1, CLGN, SMAD1, AC097372.1, RPS3A, FHDC1, FGG, TMEM144, TMEM192,
RNY4P17, CBR4, SPATA4, UFSP2, CFAP96, AC122719.3, SLC12A7, LINC02226, MIR4458HG, AC091965.1, LOC100419318, AC027335.1, ENSG00000279450, GOLPH3, ENSG00000272086, RNU6-1190P, ENSG00000188850, NNT, ENSG00000248092, PELO-AS1, IL31RA, CENPK, SREK1, AC025442.1, ENSG00000248884,
ENSG00000249352, CENPH, ENSG00000280187, MAP1B, ENSG00000285804, AC093278.2, AC026726.1, LYSMD3, ARSK, SKIC3, RFESD, GLRX, ENSG00000250362, ELL2, AC104123.1, FABP5P5, AC020900.1, FAM174A, FAM174A-DT, FER, SLC25A46, APC, COMMD10, ENSG00000271918, SNX2,
ZNF608, LOC124901189, LINC02863, RPS13P6, SEC24A, LOC107986453, CTNNA1-AS1, EIF4EBP3, TMCO6, VTRNA1-2, CSNK1A1, SLC26A2, HMGXB3, TIGD6, NDST1, ANXA6, AC008641.1, ATOX1, FAXDC2, PANK3, NPM1, LOC105377727, ENSG00000289170, ENSG00000279821, TRIM52,
ENSG00000248275, ENSG00000230438, LINC01011, SSR1, PAK1IP1, C6orf52, SIRT5, RNF182, TDP2, ACOT13, H4C3, H2BC5, ENSG00000289117, H4C4, HCG11, H2AC11, H2BC16P, H2AC16, ENSG00000224157, PPP1R11, PRR3, GNL1, PRRC2A, ENSG00000289375, ABHD16A,
CLIC1, VWA7, C2, EHMT2, ILRUN, ILRUN-AS1, ZNF76, SRSF3, ZFAND3-DT, CNPY3, ENSG00000287825, MRPL2, KLC4, DNPH1, ZNF318, ENSG00000287055, RCAN2, TNFRSF21, ENSG00000164393, ELOVL5, LINC01564, BEND6, PHF3, OGFRL1, IRAK1BP1,
ENSG00000279659, ENSG00000284999, RNU6-1115P, REV3L, TRAF3IP2-AS1, DSE, TSPYL4, RNF146, LAMA2, ENSG00000234147, FUCA2, ENSG00000288551, AL138916.1, STXBP5-AS1, RAET1L, PLEKHG1, RNU6-813P, DYNLT1, LINC02901, AC093627.3, GET4, COX19, MICALL2, ENSG00000225981, EIF3B,
AC092428.1, AC006483.2, RNF216, CYTH3, TMEM106B, TAS2R2, POLR1F, LOC105375216, RP9, ENSG00000289403, MRPS24, H2AZ2, AC020743.2, AC099681.2, CHCHD2, LINC03006, LINC00174, ABHD11, LIMK1, MAGI2-AS3, SRI, CYP3A5, ZNF3, AC073842.1, TRAPPC14,
ZCWPW1, MEPCE, MOSPD3, GIGYF1, VGF, PRKRIP1, ORAI2, ENSG00000242154, AC005050.3, PNPLA8, LINC01392, MIR6132, CPED1, MIR592, SND1, ENSG00000240790, RNU6-1272P, SLC37A3, RNY1, GHET1, ZNF767P, KRABD3, INSIG1, INSIG1-DT, RNF32-AS1,
ENSG00000291048, FAM167A, FGL1, ASAH1, LOC124900256, LOC105379311, C8orf58, RHOBTB2, TNFRSF10B, TNFRSF10B-AS1, ELP3, PPP2CB, RAB11FIP1, LETM2, AC087623.3, POLB, HGSNAT, AC013701.2, MRPL15, CSPP1, RDH10-AS1, LY96, RIPK2, OTUD6B, OTUD6B-AS1,
FLJ46284, GEM, NACA4P, AP001208.1, ATP6V1C1, AP003550.1, EMC2, FBXO32, RN7SKP155, LRATD2, ENSG00000253543, MIR1208, ENSG00000280326, PTP4A3, ASTILCS, PLEC, KIFC2, RECQL4, LRRC14, ARHGAP39, PLPP6, PLGRKT, RIC1, INCR1, GLDC,
PLIN2, FOCAD-AS1, TOPORS, TZMP1, ENSG00000288684, SMU1, ATOSB, CCDC107, RMRP, LOC101927234, RFK, PSAT1, LINC02843, CENPP, NOL8, ECM2, RNU6-1160P, CDC14B, ZNF510, NR4A3, PGAP4, RPL31P43, ECPAS, PRPF4, CDC26,
POLE3, C9orf43, MEGF9, CNTRL, TTLL11, NIBAN2, STXBP1, SH2D3C, PIP5KL1, URM1, SET, NTMT1, RALGDS, RNU6ATAC, UBAC1, ENSG00000148362, PLCXD1, CLCN4, ENSG00000229083, MAGEB2, DYNLT3, AL592164.1, KDM6A, UBA1, SYN1,
HDAC6, TFE3, UBQLN2, RNA5SP507, COX7B, TIMM8A, ARMCX6, AL035427.2, GPRASP3, MORF4L2, ENSG00000231154, MCTS1, UTP14A, FMR1, FMR1-AS1, ENSG00000274086, MTM1, VMA21, AF274853.1, HCFC1, TMEM187, AURKAIP1, TNFRSF14, KCNAB2, RPL22,
GPR153, ACOT7, PLEKHG5, KLHL21, EIF2S3P1, ENSG00000227634, CTNNBIP1, UBE4B, DFFA, SRM, CFAP107, DNAJC16, ENSG00000158747, OTUD3, MUL1, HP1BP3, USP48, ENSG00000279625, HMGCL, AL445648.1, SYF2, AL031432.4, RHCE, MACO1, HMGN2,
SFN, NR0B2, SYTL1, AL512288.1, RCC1, EPB41, AL357500.1, LAPTM5, HDAC1, C1orf216, LSM10, AIRIM, CTPS1, ZMYND12, PPCS, YBX1, ENSG00000285728, B4GALT2, OOSP1P1, ENSG00000232467, EFCAB14, RNF11, YIPF1, TTC4, PARS2,
AL603840.1, ENSG00000236341, C8B, FOXD3, FOXD3-AS1, ITGB3BP, EFCAB7, PGM1, ZZZ3, PTGFR, AL353651.1, ENSG00000267561, ZNF326, ENSG00000228175, ZNF644, BTBD8, ENSG00000229052, DNTTIP2, GCLM, ABCD3, AC118469.2, SLC44A3-AS1, AL589990.1, NTNG1, AL359258.2,
STXBP3, TAF13, AMPD2, GNAT2, EPS8L3, WDR77, ATP5PB, TMIGD3, DDX20, LOC101928718, HIPK1, HIPK1-AS1, ENSG00000225650, WARS2, WARS2-AS1, RNVU1-23, ENSG00000244619, ENSG00000287978, CHD1L, H2AC21, OTUD7B, ECM1, RN7SL600P, PIP5K1A, AL589765.7,
LOC101928059, CREB3L4, AL358472.3, IL6R-AS1, SHC1, CKS1B, ENSG00000289103, SCAMP3, MSTO1, KHDC4, MEF2D, ENSG00000288835, METTL25B, ISG20L2, LINC02772, SPTA1, ENSG00000290105, PEA15, DCAF8, DCAF8-DT, CD84, NDUFS2, ENSG00000289141, FCRLA, AL590408.1,
C1orf226, UAP1, ENSG00000259788, Z99943.1, ENSG00000250762, MPC2, ENSG00000285622, BLZF1, NME7, AL139142.1, RABGAP1L, C1orf220, ENSG00000289432, TOR3A, AXDND1, ENSG00000230124, STX6, IER5, ENSG00000289589, COLGALT2, AL078645.1, ENSG00000273004, PTGS2, ENSG00000273129, GLRX2,
NR5A2, DDX59, DDX59-AS1, CAMSAP2, CSRP1, AL691482.3, UBE2T, MDM4, SLC45A3, NUCKS1, DYRK3, DYRK3-AS1, LAMB3, AL034351.3, NTRAS, MIR194-1, LINC02257, ENAH, ENSG00000289602, TBCE, LOC124904559, ENSG00000229291, KMO, DRC8, GTPBP4,
AL359878.1, AL357833.1, ENSG00000242147, TASOR2, ENSG00000238266, LINC00706, ENSG00000285845, GATA3, GATA3-AS1, USP6NL, UPF2, RN7SL198P, MCM10, CDNF, HSPA14, MSANTD7, ST8SIA6-AS1, STAM, STAM-DT, ARHGAP21, ENSG00000232624, LOC124902403, AL359546.1, ENSG00000289412, CUL2,
BMS1, ENSG00000230555, CEP164P1, MAPK8, ERCC6, ASAH2, ARID5B, AC022387.2, SIRT1, MYPN, SRGN, SLC29A3, ENSG00000279406, ENSG00000289592, DNAJB12, MICU1, ENSG00000280166, ENSG00000277981, FAS, HECTD2, FGFBP3, KIF11, PLCE1, ENSG00000237885, ARHGAP19,
ARHGAP19-SLIT1, ERLIN1, BLOC1S2, LZTS2, SFXN3, PDCD11, ATP5MK, NEURL1-AS1, SH3PXD2A-AS1, SMNDC1, ABLIM1, TIAL1, EDRF1-DT, AL589787.2, TUBGCP2, ZNF511, ZNF511-PRAP1, MIR6743, PTDSS2, LOC124906938, LRRC56, EPS8L2, ZNF195, ENSG00000230593, ARFIP2,
TIMM10B, ENSG00000283977, SYT9-AS1, EIF3F, STK33, TMEM9B, ENSG00000254860, DENND5A, IPO7, WEE1, SBF2, ENSG00000255400, LINC00958, CYP2R1, MIR6073, C11orf58, ENSG00000290957, LDHA, TSG101, ENSG00000289499, ENSG00000255270, FIBIN, BBOX1, MIR8087, DCDC1,
ENSG00000255443, IFTAP, RAG2, MDK, SPI1, TCN1, DDB1, CYB561A3, CPSF7, SDHAF2, ENSG00000256591, FADS3, LRRN4CL, NXF1, PLAAT3, AP003774.1, ENSG00000290061, SCYL1, PCNX3, YIF1A, BRMS1, AP001107.5, TCIRG1, PDE2A-AS1, ARAP1,
UCP2, AP003717.4, POLD3, EMSY, EMSY-DT, B3GNT6, MYO7A, ENSG00000254699, SLC36A4, ENSG00000278953, TAF1D, AP000943.1, ENSG00000255666, SESN3, YAP1-DT, MMP10, MMP1, CASP4, KBTBD3, AP004609.1, TBCEL, SC5D, AP001970.1, OR6M2P, ENSG00000290781,
VWA5A, OR8F1P, ROBO4, ETS1, MIR6090, ENSG00000289223, LINC02730, ENSG00000256540, MIR3649, TULP3, AC005912.2, ENSG00000111671, RPL13P5, C1S, C1RL-AS1, C1RL, RPS20P29, ENSG00000255958, EMP1, LOC105369668, ARHGDIB, EPS8, AEBP2, C2CD5, ENSG00000250166,
ETNK1, ETNK1-DT, SOX5-AS1, RASSF8, RASSF8-AS1, AC022509.3, ENSG00000290042, REP15, LINC00941, YARS2, AC087588.3, ALG10, CPNE8, GXYLT1, YAF2, VDR, ZNF641, AC090115.1, DDX23, RND1, PRKAG1, ENSG00000258017, TUBA1A, ENSG00000258104, TMBIM6,
LIMA1, DIP2B, RNU6-1273P, TFCP2, ENSG00000257649, KRT7-AS, SP1, HOXC9, HOXC-AS1, ENSG00000258086, AC079313.2, ENSG00000289854, TMT1B, AC034102.8, CS, ENSG00000257303, TIMELESS, RBMS2, BAZ2A, PTGES3, ENSG00000278400, LRP1, LRIG3, LRIG3-DT, LEMD3,
LOC124902953, LINC02454, TMBIM4, ENSG00000228144, ENSG00000225422, FAABTP, GLIPR1L1, AC121761.2, ENSG00000257777, PAWR, ENSG00000258179, ENSG00000257725, UBE2N, CEP83, CEP83-DT, MIR5700, TMCC3, NEDD1, LINC02453, ARL1, DRAM1, NUP37, PARPBP, HCFC2, GLT8D2,
NUAK1, ENSG00000257611, RIC8B, ENSG00000257545, SART3, GIT2, VPS29, DDX54, RITA1, RBM19, PEBP1, LINC00934, RPS20P31, RNU4-2, SRSF9, AC069209.1, AC069209.2, P2RX4, AC084018.2, DIABLO, CLIP1, KNTC1, ENSG00000256044, ENSG00000280138, ENSG00000279650,
ENSG00000280002, XPO4, TNFRSF19, RNF6, UBL3, ENSG00000289302, N4BP2L1, ENSG00000288767, SPART, ENSG00000229473, GTF2F2, COG3, RNU2-6P, ESD, KPNA3, AL136301.1, ENSG00000279677, DIAPH3, AL160254.1, AC001226.1, ENSG00000289204, RAP2A, AL442067.3, IPO5, TM9SF2,
ENSG00000280734, TPP2, AL138701.2, LIG4, AL442128.2, AL356740.3, F10-AS2, PCID2, OR4U1P, ENSG00000259060, RNASE7, RNASE8, TRAV2, TRAV8-2, TRAV8-4, MRPL52, RBM23, ENSG00000237054, PRMT5, PRMT5-DT, ENSG00000280129, PABPN1, NGDN, DCAF11, IRF9,
IPO4, AL136295.17, TINF2, CIDEB, LTB4R2, LINC02293, SCFD1, AP4S1, RNU6-8, EAPP, AL121790.2, MAP4K5, ATL1, TRIM9, GNPNAT1, GNPNAT1-DT, ENSG00000258503, GMFB, SAMD4A, SOCS4, WDHD1, ATG14, LOC101927690, ARID4A, PSMA3-AS1,
LRRC9, AL133299.1, LINC03033, LINC01303, PPP1R36, RDH11, ENSG00000258623, LOC107984709, EXD2, SRSF5, COX16, ENSG00000258813, AC005280.1, MIDEAS-AS1, ZNF410, LINC01629, AL136040.2, ENSG00000258752, CALM1, LINC00642, LINC02317, AL135818.2, PPP4R3A, LYSET, MOAP1,
ENSG00000259066, ATG2B, GSKIP, PAPOLA, ENSG00000260806, ENSG00000258982, ENSG00000258620, BEGAIN, SNORD114-21, SNORD114-22, SNORD114-27, ENSG00000258404, LINC00239, EIF5, ENSG00000291313, CKB, COA8, ENSG00000256500, TEX22, AC127522.1, OTUD7A, EMC7, PGBD4, SLC12A6, ANP32AP1,
DPH6, DPH6-DT, ENSG00000261635, ENSG00000259380, GPR176, GPR176-DT, KNSTRN, EXD1, CHP1, SPTBN5, LOC105370792, EHD4, PLA2G4E-AS1, RN7SL487P, SHF, AC051619.8, BLOC1S6, ENSG00000260170, LOC105370802, SLC12A1, MYEF2, CTXN2, GALK2, COPS2, ENSG00000259467,
CYP19A1, RNU6-90P, MAPK6-DT, RPS13P8, CCPG1, PIERCE2, CGNL1, ENSG00000273721, RORA, AC009560.1, VPS13C, ENSG00000259251, ENSG00000259370, MIR422A, SPG21, DENND4A, C15orf61, IQCH-AS1, CLN6, GLCE, TLE3, UACA, LOC124903523, COMMD4, LOC101929408,
ENSG00000187812, ENSG00000291009, SCAPER, ENSG00000259562, CHRNB4, ENSG00000289704, SAXO2, ENSG00000260836, CPEB1-AS1, WHAMM, ENSG00000259375, POLG, POLG-DT, RHCG, AP3S2, U7, GDPGP1, CIB1, ENSG00000284626, NGRN, LINC01585, AC106028.2, AC106028.4, ENSG00000258754, LINC02348,
UBE2I, AC120498.9, UNKL-AS1, NHERF2, MLST8, ENSG00000215154, LOC652276, AC004233.1, AC004233.2, RNU1-125P, ZNF200, ENSG00000263212, DNASE1, TRIDDENT, PAM16, UBALD1, ENSG00000140650, AC007014.2, TXNDC11, RSL1D1, ENSG00000263307, AC026401.1, NDE1, MARF1, MIR484,
SYT17, LCMT1, LCMT1-AS1, IL4R, AC106739.1, XPO6, AC009093.6, ENSG00000238045, PPP4C, ZNF771, SEPHS2, LOC100421259, VPS35, ORC6, CHD9, SLC6A2, AC092140.1, MT2A, AC026461.3, RSPRY1, CIAPIN1, COQ9, KIFC3, CFAP20, ENSG00000260927,
CFAP263, ENSG00000246898, ENSG00000260851, CMTM3, NUTF2, ENSG00000261884, DPEP2, ESRP2, RNA5SP429, FCSK, MTSS2, PSMD7, PSMD7-DT, ADAT1, ENSG00000278862, PKD1L2, ENSG00000279021, ENSG00000197943, MBTPS1, ENSG00000260018, ENSG00000289551, MIR5093, AC093519.2, KLHDC4, ZNF778,
TUBB3, AC092143.2, PITPNA, MNT, RAP1GAP2-AS1, TRPV3, CAMKK1, RABEP1, RNASEK-C17orf49, GPS2, NEURL4, WRAP53, KDM6B, RNF227, ALOXE3, PER1, MYH10, GAS7, ENSG00000251537, AC005324.5, TTC19, ZSWIM7, MIR1288, SNHG29, ENSG00000277108,
PLD6, GID4, PRPSAP2, ENSG00000289213, MAPK7, AC015726.1, AKAP10, ENSG00000289453, AC068418.1, WSB1, MIR4522, VTN, SARM1, SUPT6H, SDF2, RPL23A, TRAF4, RNU6-1034P, CORO6, ENSG00000263370, SSH2, EFCAB5, CPD, EVI2B, PSMD11,
TAF15, AC015849.2, AATF, PSMB3, GRB7, AC004231.3, ODAD4, NAGLU, ENSG00000266929, HSD17B1-AS1, AARSD1, PTGES3L-AARSD1, RUNDC1, PTGES3L, ARL4D, MIR2117HG, MIR2117, MIR6782, ENSG00000233483, SP6, AC018521.3, HOXB3, HOXB4, SLC35B1, AC015795.1,
ENSG00000250282, COL1A1, ABCC3, AC015912.1, TRIM25, AC015912.3, SCPEP1, AKAP1-DT, ENSG00000286732, LPO, LOC124904154, RNU1-108P, RAD51C, TEX14, IGBP1C, YPEL2, ENSG00000280852, PSMC5, FTSJ3, SMARCD2, MILR1, ENSG00000264057, APOH, AC005332.4, ENSG00000290793,
AC005332.1, WIPI1, KCNJ16, SLC39A11, SAP30BP-AS1, UNK, MIR4738, TRIM65, AC087289.2, SPHK1, JMJD6, METTL23, LOC400622, TMC6, TIMP2, CEP295NL, AC100788.1, SLC26A11, SGSH, RPTOR, LOC124904076, AC139149.1, TSPAN10, CSNK1D, ENSG00000287737,
FN3KRP, ENSG00000263063, LPIN2, AP002478.2, AFG3L2, SEH1L, SLC35D4, AC055840.1, ENSG00000280365, ENSG00000267764, ACAA2, SCARNA17, ENSG00000252139, ENSG00000267322, TCF4, ENSG00000252284, AC090409.1, ZCCHC2, PLPP2, SHC2, BSG, ENSG00000267751, ARID3A, WDR18, GPX4,
ENSG00000288704, MEX3D, ADAT3, SCAMP4, PLEKHJ1, SF3A2, MIR6789, ZNF57, FZR1, ENSG00000252408, ENSG00000266959, ENSG00000279590, TJP3, MRPL54, YJU2, ENSG00000280247, ENSG00000290068, KDM4B, NDUFA11, VMAC, ENSG00000267314, ENSG00000267740, CLPP, AC011491.3, KHSRP,
CRB3, MAP2K7, AC010336.1, C3P1, ICAM5, ICAM4-AS1, KEAP1, TMED1, C19orf38, PRKCSH, ODAD3, ECSIT, CNN1, GET3, HOOK2, DNASE2, AC020934.2, GCDH, IER2, PKN1, LOC124904643, RASAL3, CYP4F3, AP1M1, AC020911.3,
EPS15L1, ARRDC2, RAB3A, PGPEP1, MIR3189, TMEM59L, SUGP2, ARMC6, GATAD2A, ENSG00000259242, AC005616.1, CEBPG, LGI4, FXYD5, ENSG00000288942, ENSG00000288731, ENSG00000289246, HSPB6, PROSER3, NFKBID, ENSG00000267786, ENSG00000280023, ENSG00000267142, ZNF829, ZNF568,
ZNF571, PSMD8, ACTN4, ENSG00000267375, DYRK1B, SERTAD3, ITPKC, DEDD2, ZNF526, GSK3A, ENSG00000279539, ENSG00000213904, ZNF180, PVR, IRF2BP1, CCDC61, SAE1, BBC3, ENSG00000267685, RNU6-841P, AP2A1, PNKP, VRK3, PPP2R1A, MYADM,
LENG8, RDH13, PPP1R12C, SYT5, PTPRH, HSPBP1, EPN1, AC008735.2, ZNF444, ZNF324, ENSG00000290112, AC108488.1, ID2-AS1, KIDINS220, GRHL1, HPCAL1, AC092687.2, ROCK2, AC023137.1, SF3B6, FAM228B, DNMT3A, ENSG00000235072, MAPRE3, ZNF513,
FNDC4, GCKR, LOC105374378, PPP1CB, NDUFAF7, CEBPZ, SLC8A1, LINC01914, EML4, EML4-AS1, LRPPRC, ENSG00000288707, AC009236.1, TTC7A, MCFD2, ACYP2, ENSG00000225226, PUS10, PEX13, ENSG00000288932, ENSG00000288986, AC012370.1, LOC105374780, RNU6-1216P, RNA5SP96,
NFU1, PCBP1-AS1, LINC01816, SNRPG, NAGK, AC007881.3, RAB11FIP5, AC010913.1, MTHFD2, AC073263.2, GGCX, VAMP8, RNF181, ENSG00000288858, KDM3A, CYTOR, ENSG00000284879, RNU2-63P, LOC105374852, ZNF514, ZNF2, ENSG00000289685, CIAO1, TSGA10, LIPT1,
ENSG00000273155, MITD1, MRPL30, AC092168.2, IL33R, FHL2, LIMS1, POLR1B, CHCHD5, IL1A, IL1RN, PAX8, RPS17P7, AMMECR1L, SMPD4BP, MZT2A, GPR39, LYPD1, ENSG00000276706, ORC4, MBD5, RND3, AC104777.2, NMI, WDSUB1,
BAZ2B, LINC02478, AC019197.1, ENSG00000254552, CERS6, NOSTRIN, FASTKD1, MYO3B, METTL8, DCAF17, DYNC1I2, CHN1, PRKRA, ENSG00000234663, ZC3H15, ZSWIM2, CALCRL, ENSG00000233766, STK17B, HECW2-AS1, SF3B1, SATB2-AS1, C2orf69, LOC101927687, CLK1,
ENSG00000226261, AC064836.2, CCNYL1, AC083900.1, LOC105373854, CPS1, ATIC, TTLL4, ZFAND2B, TUBA4A, DNPEP, SPEGNB, CHPF, TMEM198, AC062015.1, SP100, CAB39, PDE6D, AGAP1-IT1, RNU1-31P, COPS8, COPS8-DT, AC012076.1, STK25, ENSG00000289555,
TBC1D20, NOP56, MIR1292, IDH3B, ENSG00000228293, PCED1A, VPS16, AL356414.1, RASSF2, PCNA, CDS2, LINC00654, TMX4, ENSG00000229766, SNAP25-AS1, KAT14, SMIM26, ENSG00000284776, RALGAPA2, LOC284788, ENSG00000279164, NXT1, ENTPD6, NANP, ZNF337-AS1,
ENSG00000235214, LOC124904972, AL035420.1, NORAD, MROH8, BLCAP, SNHG17, ZHX3, IFT52, Z98752.4, FITM2, HNF4A-AS1, MIR3646, PKIG, TOMM34, STK4, STK4-DT, SYS1, TP53RK, ENSG00000271784, ENSG00000289895, LOC105372640, DDX27, B4GALT5, PEDS1,
DPM1, MOCS3, ZFP64, ENSG00000275958, ENSG00000287886, RNU6-929P, RAB22A, ENSG00000291067, EEF1A2, LOC105372725, HSPA13, ENSG00000288555, AP001596.1, ADAMTS1, MAP3K7CL, GRIK1-AS3, AP000254.2, CBR3, CBR3-AS1, ENSG00000205622, GET1, TMEM97P1, ENSG00000289546, AP001476.3, XKR3,
CECR2, DGCR8, CRKL, ENSG00000227710, ZNF280A, BCR, BCRP8, LRRC75B, CRYBB2P1, C22orf31, SF3A1, CCDC157, TCN2, DEPDC5, YWHAH, YWHAH-AS1, AL008719.1, ENSG00000230866, LARGE1, APOL3, FOXRED2, ENSG00000287236, POLR2F-AS1, PLA2G6, CSNK1E,
PDGFB, LOC124905119, SYNGR1, RPS19BP1, GRAP2, EP300-AS1, SNU13, WBP2NL, SLC25A5P1, TCF20, POLDIP3, Z93241.1, RNU12, MCAT, BX539320.1, PIM3, CHKB-DT, IL5RA, SETMAR, CAMK1, LOC102723663, TMEM43, CCDC174, ANKRD28, LOC105376975,
PP2D1, ENSG00000229468, ZNF385D, AC099535.2, GLB1, TMPPE, RPSA, RPL7AP83, ABHD5, TCAIM, AC104187.1, LRRC2-AS1, LRRC2, RPS27P30, TREX1, UCN2, LINC03143, PARP3, RRP9, DUSP7, ENSG00000242849, TWF2-DT, ENSG00000174840, AC092418.2, AC137936.1,
CEP15, PTPRG-AS1, PRICKLE2-AS3, KBTBD8, AC020655.1, ARL6IP5, FRMD4B, LINC00877, AC017015.2, CHMP2B, AC091212.1, FILIP1L, CEP97, ENSG00000239455, MYLK, FAM86JP, LINC02614, AC108673.3, FAM86HP, ENSG00000250129, MRPL3, LOC105374114, TOPBP1, ENSG00000291042, SLC35G2,
AC010181.2, AC117383.1, RASA2, GK5, AGTR1, PFN2, ENSG00000240477, LINC01998, TSC22D2, AADACP1, ENSG00000289885, DHX36, SSR3, LEKR1, AC092944.1, RPL22L1, PLD1, LOC105374235, USP13, KLHL6-AS1, HTR3C, EPHB3, ENSG00000288576, VPS8, EHHADH-AS1,
MIR548AQ, NMRAL2P, ENSG00000283390, ENSG00000223812, LINC02026, ENSG00000214145, ATP13A3, ENSG00000233058, ENSG00000231770, XXYLT1, TFRC, LINC00885, ENSG00000289219, RNF168, NAA50P2, DLG1, DLG1-AS1, AC139887.1, TMEM175, GAK, UVSSA, AC147067.1, SLBP, AL121750.1, FAM86EP
